# transcription factor AP-1 complex (GO:0035976)

Organism: Homo sapiens
Source: miEAA, GO Annotations indirect mature

microRNAs (164):
hsa-miR-101-3p, hsa-miR-101-5p, hsa-miR-10a-3p, hsa-miR-1183, hsa-miR-1208, hsa-miR-1226-3p, hsa-miR-1234-3p, hsa-miR-1289, hsa-miR-129-5p, hsa-miR-1292-3p, hsa-miR-1304-3p, hsa-miR-1321, hsa-miR-139-5p, hsa-miR-146a-5p, hsa-miR-1470, hsa-miR-149-3p, hsa-miR-149-5p, hsa-miR-155-5p, hsa-miR-15a-5p, hsa-miR-16-5p, hsa-miR-181a-5p, hsa-miR-181b-5p, hsa-miR-1825, hsa-miR-1827, hsa-miR-184,
hsa-miR-186-5p, hsa-miR-187-5p, hsa-miR-1908-5p, hsa-miR-192-5p, hsa-miR-196b-5p, hsa-miR-199a-3p, hsa-miR-199a-5p, hsa-miR-199b-5p, hsa-miR-19a-5p, hsa-miR-19b-1-5p, hsa-miR-19b-2-5p, hsa-miR-200b-3p, hsa-miR-200c-3p, hsa-miR-203a-3p, hsa-miR-203a-5p, hsa-miR-20b-3p, hsa-miR-215-5p, hsa-miR-216b-5p, hsa-miR-221-3p, hsa-miR-222-3p, hsa-miR-2277-5p, hsa-miR-2681-5p, hsa-miR-26b-5p, hsa-miR-29a-3p, hsa-miR-29b-1-5p,
hsa-miR-29b-3p, hsa-miR-29c-3p, hsa-miR-3065-3p, hsa-miR-30a-5p, hsa-miR-3141, hsa-miR-3153, hsa-miR-3157-5p, hsa-miR-3169, hsa-miR-3173-3p, hsa-miR-3178, hsa-miR-3185, hsa-miR-3190-3p, hsa-miR-3202, hsa-miR-323b-3p, hsa-miR-335-5p, hsa-miR-338-3p, hsa-miR-342-3p, hsa-miR-34a-5p, hsa-miR-3622b-5p, hsa-miR-3691-3p, hsa-miR-374c-5p, hsa-miR-3941, hsa-miR-3960, hsa-miR-4266, hsa-miR-4271,
hsa-miR-429, hsa-miR-4302, hsa-miR-4310, hsa-miR-4328, hsa-miR-4438, hsa-miR-4480, hsa-miR-4486, hsa-miR-449a, hsa-miR-4512, hsa-miR-4515, hsa-miR-451b, hsa-miR-4530, hsa-miR-4533, hsa-miR-4640-5p, hsa-miR-466, hsa-miR-4672, hsa-miR-4695-5p, hsa-miR-4700-3p, hsa-miR-4707-5p, hsa-miR-4720-3p, hsa-miR-4724-5p, hsa-miR-4725-3p, hsa-miR-4726-5p, hsa-miR-4728-5p, hsa-miR-4733-3p,
hsa-miR-4739, hsa-miR-4743-5p, hsa-miR-4755-3p, hsa-miR-4756-5p, hsa-miR-4778-3p, hsa-miR-4779, hsa-miR-4783-5p, hsa-miR-4804-3p, hsa-miR-489-3p, hsa-miR-490-5p, hsa-miR-493-5p, hsa-miR-496, hsa-miR-5087, hsa-miR-5089-3p, hsa-miR-514a-3p, hsa-miR-514b-3p, hsa-miR-526b-5p, hsa-miR-543, hsa-miR-548v, hsa-miR-5571-5p, hsa-miR-5581-3p, hsa-miR-5586-5p, hsa-miR-583, hsa-miR-603, hsa-miR-6077,
hsa-miR-6134, hsa-miR-619-5p, hsa-miR-625-5p, hsa-miR-627-5p, hsa-miR-633, hsa-miR-6504-3p, hsa-miR-6508-3p, hsa-miR-655-3p, hsa-miR-663a, hsa-miR-6733-5p, hsa-miR-6739-5p, hsa-miR-6755-5p, hsa-miR-6760-3p, hsa-miR-6780b-5p, hsa-miR-6781-5p, hsa-miR-6785-5p, hsa-miR-6787-5p, hsa-miR-6816-3p, hsa-miR-6854-3p, hsa-miR-6869-3p, hsa-miR-6872-3p, hsa-miR-6875-3p, hsa-miR-6883-5p, hsa-miR-6885-3p, hsa-miR-6891-5p,
hsa-miR-7-5p, hsa-miR-7107-5p, hsa-miR-7151-3p, hsa-miR-7157-5p, hsa-miR-770-5p, hsa-miR-8072, hsa-miR-8080, hsa-miR-8081, hsa-miR-8083, hsa-miR-8084, hsa-miR-8485, hsa-miR-885-3p, hsa-miR-93-5p, hsa-miR-937-5p
